# translational elongation (GO:0006414)

Organism: Drosophila melanogaster
Source: FlyEnrichr library GO Biological Process GeneRIF Predicted zscore
Set type: genes predicted for the term from their co-expression with genes already linked to it

Genes (69):
spen Ubr3 fs(1)h Eip75B mask RhoGAPp190 Mkp3 Ten-a srp Unr mahe kuz JIL-1 dnc lilli pre-mod(mdg4)-AD mld CycT CHES-1-like Taf4 C3G gish 2mit Klp98A brat
Sik3 Mrtf Tob S6kII Pc AGO1 Dop1R2 lgs Lar bun chinmo HDAC4 babo Sema1a Trf2 slpr mei-P26 east wts rno dlg1 chn nej Fak Alk
Deaf1 Nlg3 wge mnb eIF4EHP larp wdb Gug H enok skd Tlk elav PDZ-GEF Rbfox1 stx Pka-C1 osa Crtc
